GO term: [methionine synthase] reductase (NADPH) activity
Species: Aspergillus nidulans FGSC A4
Database: Gene Ontology annotations
Description: Catalysis of the reaction: [methionine synthase]-cob(II)alamin + NADPH + H+ + S-adenosyl methionine = [methionine synthase]-methylcob(I)alamin + S-adenosylhomocysteine + NADP+.
Identifier: GO:0030586
Synonyms: [methionine synthase]-cobalamin methyltransferase (cob(II)alamin reducing) activity
Parent terms: is a oxidoreductase activity, acting on metal ions, NAD or NADP as acceptor
Aspect: molecular function
Evidence codes: IBA biological aspect of ancestor

Genes annotated directly (1):
- ANIA_02042 (FAD binding domain protein): enables, IBA
